Disease: acoustic neuroma
Species: Xenopus laevis
Database: Alliance of Genome Resources disease annotations
Description: A benign SCHWANNOMA of the eighth cranial nerve (VESTIBULOCOCHLEAR NERVE), mostly arising from the vestibular branch (VESTIBULAR NERVE) during the fifth or sixth decade of life. Clinical manifestations include HEARING LOSS; HEADACHE; VERTIGO; TINNITUS; and FACIAL PAIN. Bilateral acoustic neuromas are associated with NEUROFIBROMATOSIS 2. (From Adams et al., Principles of Neurology, 6th ed, p673)
Identifier: DOID:12689
Synonyms: acoustic neurilemmoma; acoustic neurilemmomas; Acoustic Neurilemoma; acoustic neurilemomas; Acoustic Neurinoma; Acoustic Neurinomas
Parent terms: is a vestibulocochlear nerve disease; is a neurilemmoma; is a Otorhinolaryngologic Neoplasms
Child terms with annotated genes: vestibular schwannomatosis (6)
Evidence codes: IEA electronic annotation

Associated genes (20):
- artn.L (artemin L homeolog): marker via orthology, IEA based on ARTN (Hsa)
- artn.S (artemin S homeolog): marker via orthology, IEA based on ARTN (Hsa)
- bdnf.L (brain-derived neurotrophic factor L homeolog): marker via orthology, IEA based on BDNF (Hsa)
- bdnf.S (brain-derived neurotrophic factor S homeolog): marker via orthology, IEA based on BDNF (Hsa)
- cav1.L (caveolin 1 L homeolog): marker via orthology, IEA based on CAV1 (Hsa)
- cav1.S (caveolin 1 S homeolog): marker via orthology, IEA based on CAV1 (Hsa)
- cdkn1a.L (cyclin-dependent kinase inhibitor 1A L homeolog): marker via orthology, IEA based on CDKN1A (Hsa)
- cdkn1a.S (cyclin-dependent kinase inhibitor 1A S homeolog): marker via orthology, IEA based on CDKN1A (Hsa)
- cyp2k4.4.L (cytochrome P450 family 2 subfamily k member 4 gene 4 L homeolog): implicated via orthology, IEA based on CYP2E1 (Hsa)
- ercc2.L (excision repair cross-complementation group 2 L homeolog): implicated via orthology, IEA based on ERCC2 (Hsa)
- fgfr1.L (fibroblast growth factor receptor 1 L homeolog): marker via orthology, IEA based on FGFR1 (Hsa)
- fgfr1.S (fibroblast growth factor receptor 1 S homeolog): marker via orthology, IEA based on FGFR1 (Hsa)
- gdnf.L (glial cell derived neurotrophic factor L homeolog): marker via orthology, IEA based on GDNF (Hsa)
- gdnf.S (glial cell derived neurotrophic factor S homeolog): marker via orthology, IEA based on GDNF (Hsa)
- igf1.L (insulin like growth factor 1 L homeolog): marker via orthology, IEA based on IGF1 (Hsa)
- igf1.S (insulin like growth factor 1 S homeolog): marker via orthology, IEA based on IGF1 (Hsa)
- nf2.L (NF2, moesin-ezrin-radixin like (MERLIN) tumor suppressor L homeolog): marker via orthology, IEA based on NF2 (Hsa)
- nf2.S (NF2, moesin-ezrin-radixin like (MERLIN) tumor suppressor S homeolog): marker via orthology, IEA based on NF2 (Hsa)
- vegfa.L (vascular endothelial growth factor A L homeolog): implicated via orthology, IEA based on VEGFA (Hsa)
- vegfa.S (vascular endothelial growth factor A S homeolog): implicated via orthology, IEA based on VEGFA (Hsa)

Further genes annotated to more specific terms (2):
smarcb1.L, smarcb1.S
